NSC172033
Homo sapiens, DSigDB

Evidence: ChEMBL activity

Targets (6):
- ALOX15 (arachidonate 15-lipoxygenase): Potency 3981.1 nM
- ALOX15B (arachidonate 15-lipoxygenase type B): Potency 3981.1 nM
- CYP1A2 (cytochrome P450 family 1 subfamily A member 2): AC50 794.33 nM
- CYP2C19 (cytochrome P450 family 2 subfamily C member 19): AC50 2511.89 nM; Potency 2511.9 nM
- CYP2C9 (cytochrome P450 family 2 subfamily C member 9): AC50 100.0 nM; Potency 100.0 nM
- HSD17B10 (hydroxysteroid 17-beta dehydrogenase 10): Potency 3162.3 nM
